Organism: Homo sapiens
Source: Enrichr library lncHUB lncRNA Co-Expression
Set type: genes whose expression correlates most with the named gene across public RNA-seq samples
Resource: https://amp.pharm.mssm.edu/lnchub/

Genes (100):
MSH5, MSH5-SAPCD1, ARHGEF6, NSUN6, OR13D1, ITGA4, EPB42, LINGO3, CDK6, GRIFIN, GYPB, CTSW, SPDYE8, GFI1B, NUDT13, TMEM225, CD96, RBM26, DNAH1, SPDYE17, NPIPB6, RAB37, GAB3, FAM229A, NPIPB13,
SEC31B, C2orf92, LPAR4, ARRDC5, AGAP5, MYO18A, DNHD1, NUTM2G, SMIM8, RHD, NPIPB4, HSH2D, ZNF169, NPIPB7, ABHD18, TEC, ADAT2, C17orf100, SPN, FAM216A, METAP1D, FAM186B, CD160, PAXBP1, OR6C4,
PIK3R6, GOLGA6C, KLF1, TEX52, CCL16, NR1I3, LAT2, SPDYE9, SAPCD1, TTLL13, CHST12, PDE6C, NFE2, RSKR, NPIPB12, OR4K2, GPR174, BAHCC1, AGAP6, SPDYE3, TSSK3, C6orf163, SLC35G4, CD33, MPHOSPH9,
HSPB9, APOC4, TAAR5, FKBP6, S100Z, LRRC37B, NPIPB3, NPIPB8, LUC7L3, MASP2, C20orf203, TSPAN32, CCDC62, NPIPB2, POLG2, EBLN2, NPIPB9, MTRF1, APOC1, TCP10L, NPIPB5, C11orf21, CCDC200, LRRC28, PGBD4

Set: LINC02340
